# Rac protein signal transduction

Organism: Homo sapiens
Source: Harmonizome dataset GO Biological Process Annotations 2025
Set type: biological process
Association: gene-biological process associations from curated gene annotations
Measurement: association by literature curation

A series of molecular signals within the cell that are mediated by a member of the Rac family of proteins switching to a GTP-bound active state. (Gene Ontology, GO_0016601)

Genes (19):
ABI2 AIF1 BRK1 CDH13 CYFIP1 DBNL DOCK7 ELMO1 EPS8 FARP2 GARRE1 HACD3 HACE1 NCKAP1 NCOA3 RHOG RNASE1 TIAM1 WASF1

Link: http://amigo.geneontology.org/amigo/term/GO:0016601
